# regulation of neutrophil degranulation (GO:0043313)

Organism: Homo sapiens
Source: miEAA, GO Annotations indirect mature

microRNAs (34):
hsa-miR-1343-3p, hsa-miR-1468-5p, hsa-miR-1976, hsa-miR-203a-3p, hsa-miR-23a-5p, hsa-miR-23b-5p, hsa-miR-3074-5p, hsa-miR-3182, hsa-miR-3199, hsa-miR-331-3p, hsa-miR-365a-5p, hsa-miR-365b-5p, hsa-miR-4279, hsa-miR-4643, hsa-miR-4722-3p, hsa-miR-4740-3p, hsa-miR-4766-5p, hsa-miR-486-3p, hsa-miR-498-5p, hsa-miR-5190, hsa-miR-532-5p, hsa-miR-615-3p, hsa-miR-642a-3p, hsa-miR-642b-3p, hsa-miR-6727-3p,
hsa-miR-6742-3p, hsa-miR-6747-3p, hsa-miR-6778-3p, hsa-miR-6783-3p, hsa-miR-6852-5p, hsa-miR-7152-5p, hsa-miR-8052, hsa-miR-939-3p, hsa-miR-99b-3p
